motile cell
Danio rerio, Alliance of Genome Resources curated wild-type expression

A cell that moves by its own activities.

Identifier: ZFA:0009136
Synonyms: motile cells
Parent terms: is a cell
Child terms with annotated genes: migratory neural crest cell (10); primordial germ cell (50); leukocyte (116)
Aspect: zebrafish anatomy

Genes expressed here (1):
- tgfbi (transforming growth factor, beta-induced): (Pharyngula:Prim-15, RNA in situ) PMID:19097068

Further genes annotated to more specific terms (176):
actb1, adam8a, adora2aa, apoeb, baxa, bcl2a, bcl2l1, brd8b, buc, ca15b, ccna2, cd209, cd22, cd247, cd247l, cd4-1, cd74a, cd83, cd86, cd8a, cdc42, cdc42se1, cdh1, cdh4, cebp1,
cebpa, cebpb, cfp, chaf1a, clic2, coro1a, cpeb1b, crestin, csf1ra, csf1rb, csf3a, csf3b, csf3r, ctsba, ctsc, ctss2.2, ctsz, cxcl12a, cxcr3.1, cxcr3.2, cxcr4b, cybb, cyp51a1, ddx4, ddx41,
dhrs9, dlx2a, dnd1, dock2, dram1, drl, elavl2, emilin2a, eomesa, eomesb, etv6, fcer1g, fcer1gl, fermt3a, fosaa, fosab, foxd3, foxp3a, gcm2, gpr84, gra, gsr, h1m, havcr1, hcst,
henmt1, hsd3b7, hvcn1, ifitm1, ifitm5, igf1ra, igf1rb, ighm, ight2, ikzf1, il12ba, il12bb, il23a, il4r.1, il4r.2, il7r, irf8, irx1a, irx1b, itm2bb, jak3, kbtbd8, lck, lcp1, lgals3bp.1,
lgals9l1, lta4h, ly75, lygl1, lyz, mafbb, map3k4, mfap4.1, mfap4.13, mfap4.2, mir202, mmp13a.1, mmp9, mpeg1.1, mpp1, mpx, mylk5, nanog, nanos1, nanos3, ncf1, nitr9, nkl.1, nkl.2, nkl.3,
notch1a, npsn, nrros, org, pax5, pgd, piwil1, piwil2, pls1, prdm1b, prdx5, ptpn6, pycard, rac2, rag1, rag2, rgs14a, rhof, rhogb, rnf17, rock2b, rspo1, rtca, runx1, s100pbp,
samsn1a, si:ch211-197h24.9, si:ch73-208g10.1, sla1a, slc16a3b, smad1, smad5, smad9, sox10, spi1b, spsb4a, srgn, tapbp.1, tcirg1b, tdrd1, tdrd7a, trac, trbc1, trbc2, tyrobp, tyrp1a, wasa, wasb, zgc:103482, zgc:152830,
zgc:91968
